# Short-Chain Acyl-CoA Dehydrogenase Deficiency (SCAD Deficiency)

Organism: Rattus norvegicus
Source: PathWhiz, Enrichment Map gene sets
Note: members projected from human orthologs

Genes (14):
- Acaa2 (acetyl-CoA acyltransferase 2)
- Acadl (acyl-CoA dehydrogenase, long chain)
- Acadm (acyl-CoA dehydrogenase medium chain)
- Acads (acyl-CoA dehydrogenase short chain)
- Acadsb (acyl-CoA dehydrogenase, short/branched chain)
- Acadvl (acyl-CoA dehydrogenase, very long chain)
- Acat1 (acetyl-CoA acetyltransferase 1)
- Acsl1 (acyl-CoA synthetase long-chain family member 1)
- Cpt1a (carnitine palmitoyltransferase 1A)
- Cpt2 (carnitine palmitoyltransferase 2)
- Echs1 (enoyl-CoA hydratase, short chain 1)
- Gcdh (glutaryl-CoA dehydrogenase)
- Hadha (hydroxyacyl-CoA dehydrogenase trifunctional multienzyme complex subunit alpha)
- Hadhb (hydroxyacyl-CoA dehydrogenase trifunctional multienzyme complex subunit beta)

Identifier: PW000108
